Organism: Homo sapiens
Source: Harmonizome dataset CCLE Cell Line Gene CNV Profiles
Set type: cell line
Association: gene-cell line associations by copy number variation of gene across cell lines
Measurement: copy number variation by microarray

High copy number (1285):
NAT2, NAT1, TSPAN19, DCN, INTS10, MSR1, PCM1, SLC6A15, KICS2, DNM1P46, POC1B-GALNT4, MYF5, MYF6, LYSMD4, ASAH1, PPP1R3B, LPL, GALNT4, LONRF1, LRRIQ1, TUSC3, MON2, ARRDC4, LINC01465, LOC100128993,
LOC340357, C8orf48, PPFIA2, LINC00923, MIRLET7I, MIR383, ATP6V1B2, PTPRQ, ERI1, LOC157273, MYH10, LZTS1, ATP2B1, DLC1, MIR4660, LZTS1-AS1, LINC00615, USP17L4, MIR124-1, MIR124-1HG, MIR597, SLC18A1, TNKS, FAM86B3P, LOC100287015,
ANGPT2, SLC25A35, RANGRF, ZNF705G, LINC00324, SH2D4A, PFAS, CTC1, VAMP2, HES7, ALOX12B, TMEM107, MIR4314, PER1, CNTROB, BORCS6, MIR4521, AURKB, ALOX15B, GUCY2D, ALOXE3, TRAPPC1, KCNAB3, SCARNA21, CHD3,
LOC284023, TMEM88, KDM6B, NAA38, CYB5D1, MCPH1, VPS37A, CNOT7, SLC7A2, FGL1, MTUS1, MTMR7, ODF4, RNF222, RPL26, LOC100128288, KRABD2, PDGFRL, SPDYE4, CCDC42, RPL29P2, FUNDC2P2, LOC90784, SUCLG1, DNAH6,
LRRC28, MIR4714, FAM169BP, TTC23, SYNM, PGPEP1L, MEF2A, TRMT9B, SPMIP9, EIF2AK3, FOXI3, MFSD6L, PIK3R6, PIK3R5, IGF1R, DEFA4, DEFA5, DEFA6, DEFB1, MIR4659A, MIR4659B, GS1-24F4.2, AGPAT5, XKR5, DEFA10P,
ARHGEF15, LOC1720, HMG20A, MIR3926-2, MIR3926-1, LOC729732, ACSS3, MIR4699, TRABD2A, APRG1, FDFT1, BLK, GATA4, DEFB136, CTSB, DEFB135, NEIL2, DEFB134, CHMP3, MIR4779, MRPL35, SNORD94, KDM3A, RNF103, POLR1A,
PTCD3, CD8A, CD8B, GOLGA4, IMMT, MKRN9P, ANAPC1P1, LEMD3, MICU3, ZDHHC2, FGF20, TRIM64B, TRIM49C, UBTFL1, TRIM77, CHORDC1, NAALAD2, FOLH1B, MSRB3, PRAG1, MFHAS1, CLDN23, CTSC, C12orf56, KERA,
XPOT, GRM5, GRM5-AS1, LUM, PSD3, RXYLT1, PPM1H, LOC728084, SRGAP1, RAB38, MGAT4C, DPY19L2, AVPR1A, EPYC, CCER1, FZD4, LOC100506368, OR7E2P, PRSS23, SOX7, MIR598, MIR1322, C8orf74, SLC35G5, PRSS55,
RP1L1, MTMR9, PINX1, SELENOS, LRRK1, CHSY1, ALDH1A3, LOC100507472, SNRPA1, SPATA41, LINS1, ASB7, ELMOD3, CAPG, VAMP8, SH2D6, MAT2A, LOC100630918, GGCX, GNS, TBC1D30, DYRK2, NDEL1, ALX1, TMSB10,
THNSL2, SMYD1, FABP1, KRCC1, MIR4780, RPIA, MIR4436A, ANKRD36BP2, CSGALNACT1, CTNNA2, TGOLN2, RETSAT, LOC284950, ST3GAL5, KCMF1, POC1B, CAND1, TMEM150A, C2orf68, RNF181, VAMP5, LOC286114, GRIP1, LINC00208, MIR548I3,
FAM167A, FAM167A-AS1, TDH, MIR128-2, TM2D3, PCSK6, IRAK3, LLPH, TMEM135, MIR548AL, TBK1, RASSF3, MIR548Z, MIR548C, DUSP6, LINC02389, WIF1, WRAP53, CERS3, CTSH, MORF4L1, MIR184, ADAMTS17, USP39, ATOH8,
SFTPB, GNLY, TMED3, RASGRF1, TBC1D26, CDRT15P2, MGC12916, CDRT15, HS3ST3A1, COX10, CDRT4, TVP23C, TVP23C-CDRT4, MSRA, OR4F13P, OR4F15, TMBIM4, OR4F6, DCLK3, EPM2AIP1, LRRFIP2, TRANK1, MLH1, ME3, ANKRD34C,
EFNB3, DNAH2, ARL2BP, RSPRY1, PLLP, TCF7L1, TMTC2, MRM2, NUDT1, SNX8, CHST12, ELFN1, EIF3B, MIR4655, MAD1L1, CARD11, LINC00693, AMZ1, TTYH3, BRAT1, MIR4648, LFNG, C4orf33, PDHA2, LOC392196,
ZNF705D, FAM133DP, REEP1, TP53, STAC, EIF1B, RPL14, ENTPD3, ZNF620, ZNF621, ZNF619, ENTPD3-AS1, SACM1L, TEKT3, MIR4731, SLC16A7, VILL, MIR26A1, SLC22A13, SLC22A14, MYD88, OXSR1, ACAA1, DLEC1, PLCD1,
USP17L3, TARS3, LOC729911, MEIS3P1, CDRT15P1, COX10-DT, HS3ST3B1, MIR1288, CDRT7, ZNF286A, FBXW10B, TRIM16, PMP22, NEK10, SLC4A7, EOMES, USP17L7, USP17L2, FAM66D, HMGA2, RPSAP52, ACTR3BP2, OSBPL10-AS1, GADL1, TGFBR2,
GNA12, ZXDA, MOBP, SNORA6, SNORA62, RPSA, CSRNP1, WDR48, SLC25A38, XIRP1, GORASP1, TTC21A, CX3CR1, CCR8, NXPE2, USP17L8, DEFB115, DEFB116, CCDC157, KIAA1656, ZNF624, ZNF287, PIGL, UBB, CENPV,
ACVR2B-AS1, ACVR2B, XYLB, SCN10A, EXOG, SNORD65, TRPV2, SNORD49B, SNORD49A, SNHG29, LRRC75A, CASTOR1, TBC1D10A, OSM, SCN5A, LIF, HORMAD2, SGCZ, SCN11A, ARPP21, TAFA2, GPD1L, USP15, SAXO6, TTC19,
ZSWIM7, ADORA2B, NCOR1, AZI2, CMC1, PGRMC2, LARP1B, ABHD18, DEFB130A, LOC100133267, UBP1, FAM90A10, FAM90A7, LRRC3B, SPAG11A, STT3B, PDCD6IP, ZNF860, OSBPL10, IQCE, LINC00028, DEFB118, DEFB119, DEFB123, DEFB122,
REM1, DEFB124, DEFB121, ZCWPW2, CYTOR, TMPPE, SUSD5, CRTAP, PTPRR, FBXL2, SF3A1, BCL2L1, EIF1B-AS1, MYRIP, ITGA9, MCTS2, HM13-AS1, MIR548O2, ID1, MIR3193, COX4I2, HM13, HELB, PABPC1P2, CCR4,
GLB1, TRIM71, DEFB4A, CNOT10, DEFB4B, DYNC1LI1, CMTM6, CMTM8, CMTM7, MED9, RASD1, PEMT, ULK4, LOC285074, CCDC144A, LINC00691, MFSD8, MIR33B, SREBF1, SMCR5, CLASP2, NR1D2, RAI1, CHCHD6, ZEB2-AS1,
CTNNB1, TM2D2, HTRA4, TBC1D15, ZFC3H1, RAB21, MRS2P2, THAP2, FAABTP, TPH2, UBE2E2, LYPD6, THRB-AS1, MIR4792, THRB, ACVR2A, ORC4, NT5M, PLD6, FLCN, COPS3, MPRIP, MIEF2, SHMT1, SMCR8,
MYO15A, LLGL1, FLII, ALKBH5, DRC3, DRG2, ATPAF2, TOP3A, TOM1L2, GID4, NKIRAS1, RPL15, RBMS3, UBE2E1, BACE1-AS, BACE1, APOA4, SIK3-IT1, APOC3, APOA1, CEP164, RNF214, PCSK7, TAGLN, LOC100652768,
SIDT2, KCNU1, JADE1, IFNG, RND3, PLEKHA2, RARB, ZEB2, USP17L1, ADAM9, ROCK1, MMADHC, SGO1-AS1, SGO1, RAB5A, EFHB, PP2D1, LINC00900, LYPD6B, CSMD3, ALDH1L1-AS1, ALDH1L1, ALDH1L1-AS2, SLC41A3, ALG1L1P,
FAM86JP, FAM66E, DSCAML1, VENTXP7, TNFRSF13B, TSPAN8, OXSM, NGLY1, LINC00692, TOP2B, MIR4442, TEX41, KAT2B, ZFPM2, KIF5C, EPC2, TRIM49, SLC5A10, PRPSAP2, MIR548I1, CADM1, ADAM32, LGR5, MIR4791, INSYN2A,
ROPN1B, RIF1, MIR4773-2, MIR4773-1, TNFAIP6, NMI, RBM43, PTPRG-AS1, NEB, QTMAN, FAM106A, NPS, BAG4, CCDC144BP, ZNF286B, FOXO3B, TVP23B, FBXW10, FEZF2, PAFAH1B2, OSBPL11, LSM1, ZNF705B, KCNH8, MIR2053,
SCLT1, ZNF148, CEP15, MKI67, MGMT, LINC00698, KRABD4, ZNF385D, SATB1, KC6, IBSP, ATP23, PIK3C3, FOXI2, SNX4, TRIM16L, SIK3, TBC1D28, KIF5A, STAR, ASH2L, USP32P2, LOC100506844, SETMAR, MIR378C,
TACC1, GLRX3, EBF3, MIR4297, CTAGE7P, C10orf143, LINC03042, CHST7, CLRN3, MIR4790, EIF4EBP1, PIP4K2C, PTPRE, ARL8B, EDEM1, SYP, SLC38A5, GPKOW, PRAF2, WDR45, FTSJ1, PLP2, PRICKLE3, TFE3, CCDC120,
GRIPAP1, KCND1, OTUD5, NUDT11, PORCN, DPYSL4, MAGED1, XAGE5, CYP4F35P, PLPP5, FAM86B2, SUMF1, NKX6-2, DDHD2, LINC01164, LETM2, NSD3, HSP90AB3P, STK32C, ZNF674-AS1, ZNF703, EGOT, MIR3714, LINC01545, RP2,
DGKK, BMP15, SLC9A7, EFR3A, BHLHE40-AS1, BHLHE40, DAZL, AGAP2, OS9, TSPAN31, MARCHF9, AGAP2-AS1, CDK4, B4GALNT1, ARHGEF25, SLC26A10P, DTX3, OC90, HHLA1, GOT1L1, GAGE5, GAGE4, GAGE13, GAGE8, PAGE1,
FOXP3, PPP1R3F, GAGE7, GAGE12I, GAGE12J, GAGE12F, PQBP1, GAGE2D, TIMM17B, ERAS, GAGE2E, GAGE2A, GAGE2B, GAGE2C, PIM2, SLC35A2, PCSK1N, MAGIX, GAGE12C, EBP, GAGE1, GAGE6, WDR13, GLOD5, TBC1D25,
WAS, NUDT10, GAGE12H, GAGE12B, GAGE12D, GAGE12E, GAGE12G, RBM3, SUV39H1, GSPT2, LINC02870, PWWP2B, CXADRP3, POTEC, UXT, UXT-AS1, CXXC1P1, SPANXN5, JAKMIP3, CTDSP2, MIR26A2, PLCL2, ANKRD20A5P, IL22, ZNF511,
TUBGCP2, ADAM8, VENTX, MIR202, KNDC1, UTF1, ADGRA1, LOC339862, ADRB3, PKD2, SPP1, LRRC27, ABCG2, ZNF674, DOCK1, INPP5A, CCNB3, AKAP4, IL26, POU2AF2, AARD, RAD21, RAD21-AS1, MIR3610, CFAP46,
ITPR1, MEPE, TBC1D5, DLG2, MIR30D, MIR30B, SYNPR, LOC286094, DPH3, OXNAD1, UTP23, CTDSPL, ZNF81, HDAC6, SSX5, GATA1, CCDC22, ZNF182, SYNPR-AS1, CFP, ELK1, XAGE3, MED30, BRF2, RAB11FIP1,
ADGRA2, LOC728024, AVIL, TSFM, HERC5, HERC6, PYURF, PIGY, KRT16P3, PPM1K, CALY, FUOM, PRAP1, SLC30A8, ARHGAP20, PAGE4, TIMP1, MIR4769, ARAF, ZNF41, RGN, JADE3, SHROOM4, LOC100132078, LINC01168,
KCNQ3, LINC00965, FRG2B, RFTN1, EIF3H, POU2AF1, MIR4491, SSX3, CACNA1F, SSX1, EEF1AKMT3, METTL1, CYP27B1, ZNF519, COLQ, MIR4270, METTL6, EAF1, HACL1, MIR3944, ECHS1, PAOX, TSPYL2, GPR173, KDM5C,
RIBC1, HSD17B10, SMC1A, SH3BP5-AS1, COL6A4P1, NR2C2, CAPN7, RBSN, FGD5-AS1, MRPS25, SH3BP5, GPRIN3, TIGD2, LRRN1, MIR502, MIR188, MIR501, MIR532, MIR362, MIR500A, MIR500B, MIR660, USP27X-DT, USP27X, FGD5,
ZNF157, SNORA11C, SYN1, RBM10, NDUFB11, UBA1, INE1, USP11, CDK16, TRPS1, FAM13A-AS1, PLPBP, ERLIN2, ZNF630, SSX7, SSX8P, ASAP1-IT1, KHDRBS3, SLC6A6, CCDC174, TCERG1L, HERC3, NAP1L5, MIR563, ANKRD28,
XPC, LSM3, IQSEC2, CHCHD4, TMEM43, LINC00606, BTD, CLCN5, TRNT1, CRBN, IL5RA, FAM13A, HRH1, OR5I1, OR10AG1, MIR885, SEC13, GHRLOS, GHRL, LINC00852, LINC00536, ASAP1-IT2, MIR5194, GRIP2, SAMD12,
EXT1, OR5W2, KRT17P5, MIRLET7F2, MIR98, SLC6A1-AS1, SLC6A11, FAM194C, BRK1, MBD5, LINC00312, POU2AF3, COLCA1, ASAP1, SCAPER, RAD18, OR5F1, OR7E5P, SSUH2, CAV3, OXTR, FGD5P1, LHFPL4, HCK, TM9SF4,
CCM2L, VGLL4, TATDN2, SLC6A1, FANCD2OS, LOC401052, CIDECP1, FANCD2, CNTN4-AS2, EVPLL, EMC3, WNT7A, CPSF6, MIR1279, PCDH10, LYZ, YEATS4, HDAC11, NUP210, CBLIF, C11ORF48, CSKMT, UQCC3, UBXN1, SNORA57,
ANKRD50, SPRN, TPRXL, OR4D11, OR4D9, OR4D10, IRAK2, MKRN2, SLC22A6, XKR7, SRGAP3, TAMM41, IRX6, ATP2B2, MKRN2OS, TSEN2, TIMP4, SYN2, PPARG, MS4A8, THUMPD3-AS1, THUMPD3, SETD5, TMEM40, PRRT3-AS1,
CRELD1, PRRT3, VHL, BRPF1, OGG1, CAMK1, TADA3, ARPC4, OR5A2, OR5AN1, LPCAT2, CAPNS2, MMP2, ADCY8, FBLN2, ATG7, OR5A1, MRPL16, TCN1, OR4D6, OR10V2P, MS4A2, OOSP2, MS4A3, LRRN4CL,
INTS5, CYRIB, GANAB, B3GAT3, EEF1G, ROM1, TUT1, MTA2, EML3, MS4A10, MS4A15, DUX4L7, GNG3, SCGB1D1, SCGB2A1, MTMR14, CNTN4, SNHG1, CHRM1, SNORD30, SNORD31, SLC3A2, SNORD22, SNORD25, SNORD27,
SNORD26, SNORD29, SNORD28, SLC22A8, PTPRG, STX5, MS4A6E, MS4A7, MS4A14, LINC00301, MS4A5, MS4A12, MS4A13, PGA3, MS4A1, PABPC4L, GRM7, CIDEC, JAGN1, IL17RE, IL17RC, CHL1, CPNE9, RPL32, SNORA7A,
CAND2, INCENP, STX3, SLC6A2, TMEM138, CYB561A3, TKFC, DDB1, PDRG1, OR10V1, ARPC4-TTLL3, TTLL3, RPUSD3, CES1P2, MIR3162, MPEG1, DTX4, FAM111A, TMEM216, CPSF7, SCML1, RAI2, LINC00620, IQSEC1, FAM111B,
HUWE1, BSCL2, ATOH1, SLC22A24, SCGB1D4, MS4A6A, SLC15A3, CD5, TMEM109, VPS37C, CD6, PRPF19, TMEM132A, ZP1, CCDC86, PTGDR2, SNORA70G, RAP1B, SSX6P, BEST3, LRRC10, CCT2, MIR3913-2, MIR3913-1, FRS2,
SCGB1D2, FAM66B, NXF1, WDR74, FAM120C, MS4A4A, PGA4, OR6Q1, OSBP, PATL1, TTLL9, GLYATL1, FAM86B1, FAT4, MIR2054, LOC100507250, OR9I1, LMCD1-AS1, RAB3IP, OR9Q2, DUSP15, FOXS1, BTBD18, SELENOH, MYLK2,
TMEM179B, TMEM223, TAF6L, CDH8, P2RX3, GSDMC, POLR2G, OR9Q1, OR5B17, SLC43A1, RTN4RL2, SDHAF2, OR5B3, OR5B2, OR5B12, VWCE, SYT7, LRRC10B, MIR4488, OR5B21, SAXO4, PRG2, RPLP0P2, APLNR, LMCD1,
HNRNPUL2, OR10W1, GLYATL2, OR1S1, OR1S2, OR10Q1, AHNAK, KRT16P2, GLYAT, CNTF, ZFP91, ZFP91-CNTF, SSRP1, CNOT12, TIMM10, CADPS, SCGB1A1, TPX2, MIR1468, SLC22A25, PRG3, PGA5, CTNND1, SLC43A3, LPXN,
LGALS9C, SCGB2A2, MIR4768, LRRC55, HNRNPUL2-BSCL2, MED19, TMX2, ZDHHC5, UBE2L6, SMTNL1, NUP107, MTG1, TTC9C, CLP1, SERPING1, FRMD8P1, GRPR, WNK3, DAGLA, MYRF-AS1, ARSJ, FAM90A2P, LOC100506990, MYRF, SLC22A10,
UBQLN2, NHS, TRIM64, RAB3IL1, MIR130A, YPEL4, LAS1L, ZC3H12B, ASB12, AMER1, FADS2, MIR1908, SLC22A9, ARHGEF9, TMX2-CTNND1, OR5AK2, SORCS3, TMEM258, FEN1, MIR611, FADS1, FTH1, BEST1, PHF8, FADS3,
FGFR1, OR5AK4P, LGALS12, PLAAT4, SLC35E3, TSR2, HEPH, MTMR8, PLAAT2, MIR548AX

Low copy number (784):
HECW1, PDE1A, URGCP-MRPS24, THEMIS, KDM2B, INTS4P2, URGCP, AXIN2, EEPD1, USH2A, APOOP5, MTR, LOC728323, ACTR3B, PPP1R12A, DGKB, LOC441242, DNAH14, AGAP6, FBXO25, TDRP, LINC00290, LOC286083, TENM1, SPATA45,
FAM149A, ERICH1, LINC01347, ERO1B, HEATR1, LGALS8-AS1, LINC02897, VN1R5, ZNF669, ZNF496, MIR3916, LINC01341, NLRP3, KCNAB1-AS1, FAM138A, GUSBP10, PLD5, NEK7, EDARADD, OR2W5, GCSAML-AS1, OR2C3, OR2B11, LYPD8, AHCTF1,
LOC100130849, LGALS8, ZNF670, ZNF695, ZNF124, CDC14C, MIR4677, HNRNPU, ZBTB18, ADSS2, OR14I1, GPHN, ZNF716, OR2G3, OR2G2, GCSAML, OR13G1, OR2AK2, OR2W3, OR6F1, OR2L8, OR2T8, OR2M1P, GEM, LOC100500773,
MIR5708, CFAP418, PLEKHF2, NEUROD6, RASA4CP, SPDYE1, LINC00957, UBE2D4, POLR2J4, OGDH, MYL7, AEBP1, POLM, MIR4649, GCK, DBNL, POLD2, PGAM2, YKT6, PPIA, TMED4, DDX56, MIR4657, H2AZ2, CAMK2B,
NUDCD3, LOC401324, ZNF670-ZNF695, CFAP144P1, POU6F2-AS1, LOC255654, MRPS28, SCCPDH, TPD52, COX20, SPMIP3, ABCC6, DESI2, SUN3, HUS1, C7orf57, PKD1L1-AS1, UPP1, ZNF479, HERPUD2, LINC02902, LINC00525, RPS6KA2, MRPS24, LOC100506895,
MIR3943, BLVRA, OR1C1, OR2L1P, OR2M5, OR14A16, OR2L5, OR2L2, FSBP, OR11L1, NDUFAF6, INTS8, TP53INP1, CCNE2, OR2G6, SNORA15, CCT6A, PSPH, C7orf25, MRPL32, PSMA2, CHCHD2, NUPR2, PHKG1, SUMF2,
MRPS17, ZNF713, NPVF, DKFZp434L192, FABP5, PMP2, FABP12, FABP4, FABP9, CYCS, LOC650226, CRHR2, LOC401320, GARS1, AQP1, MIR550B1, GGCT, MIR550A1, INMT, ZNRF2, DKFZP586I1420, YAE1, LOC646999, RALA, LINC00265,
INHBA, TFB2M, CIBAR1-DT, SNHG15, SNORA9, PURB, MYO1G, SNORA5C, SNORA5A, SNORA5B, NACAD, RAMP3, ITPRID1, LINC01298, RNY5, SEPTIN7P2, ADCY1, IGFBP3, IGFBP1, NPC1L1, ZMIZ2, SNX16, PPP1R17, HOXA4, HOXA5,
HOXA6, HOXA-AS3, HOXA1, MIR196B, HOXA3, HOXA2, HOXA7, HOXA9, LINC02860, HOXA10-HOXA9, HOXA10, HOTAIRM1, HOXA10-AS, SKAP2, PRR15, TRIL, DPY19L1, TBX20, MTURN, FKBP14, IMPA1, SLC10A5, ZFAND1, CNST, MIR550A3,
VPS41, DCAF4L2, DRC8, OR2T29, CHMP4C, TNS3, C15orf32, DPY19L4, PGBD2, ZNF692, ZNF672, OR2L3, LOC100288748, TRIM58, ESRP1, SP4, MIR3150A, MIR3150B, MAP1LC3C, EXO1, MIR3124, COA1, GPR141, MIR1200, SFRP4,
EPDR1, STARD3NL, AOAH-IT1, CHML, OPN3, LINC00221, NOD1, MINDY4, INMT-MINDY4, MPLKIP, FASTKD4, CCM2, NIPSNAP2, INHBA-AS1, LOC100506497, PLEKHA8, WIPF3, OR2T33, OR2T12, DPY19L2P1, ASB9P1, LOC100507217, DPY19L2P3, ZNRF2P2, CDH17,
MIR3175, FAM174B, KMO, LOC339529, ST8SIA2, EPHB1, OR2M3, OR2M4, OR2M2, OR2T1, FH, DDC-AS1, RAD54B, RPS7P5, NME8, AOAH, MATCAP2, GHRHR, ZNF704, LOC151484, GPR55, LINC01139, SCRN1, OR14C36, OR2M7,
OR2T6, FIGNL1, CHD2, CEP170, CNGB3, CATSPERE, LOC151475, CAB39, GREM2, JAZF1-AS1, HOXA11-AS, HOXA13, HOXA11, HOTTIP, EVX1, GDF6, SH3BP5L, ANLN, TAX1BP1, B3GNT7, PDE6D, COPS7B, MIR1471, NPPC, SNORA75,
SNORD82, LINC00471, HTR2B, SNORD20, PSMD1, PTMA, C2orf72, TEX44, SPATA3-AS1, SPATA3, SERTAD4BP, ADCYAP1R1, VWC2, OR2T4, RGMA, CPVL, LINC00930, PKD1L1, SEPTIN7, KRTAP19-8, LINC00189, SCAF4, SOD1, ARMC9, MIR4777,
NUCLEOLIN, DUSP22, SLC2A13, SDCCAG8, ITM2C, KCNAB1, GRIK1-AS1, HIBADH, KRTAP21-1, KRTAP11-1, KRTAP21-3, KRTAP21-2, KRTAP7-1, SLC16A14, SPMIP7, OR2F1, OR2F2, OR6B1, LTN1, CDK13, MIR3147, SNAPC1, SYT16, MIR3123, DDC,
ALPP, ZPBP, ECEL1, LINC00113, OR2A5, MMP16, MAP3K7CL, CCT8, USP16, RWDD2B, ZYX, FAM131B, OR6V1, OR6W1P, KEL, TRPV5, TAS2R40, SOFU1, OR9A2, TMEM139, EPHB6, GSTK1, CASP2, CLCN1, OR9A4,
CLEC5A, KRTAP8-1, ZP4, BACH1, OR2A12, OR2A2, OR2A25, OR2A14, SPP2, NEU2, HJURP, MSL3B, NMUR1, HUNK, MIR5707, ARL4C, CYYR1, SPOPL, TAS2R41, TAS2R60, ECEL1P2, ARHGEF34P, OR2A7, EPHA1, MIR5001,
EIF4E2, CHRNG, CHRND, TIGD1, ALPI, BMPER, GPR137B, MIR595, ADAMTS1, KRTAP26-1, CLDN17, KRTAP23-1, KRTAP27-1, KRTAP13-2, MIR4327, KRTAP13-1, KRTAP15-1, KRTAP13-4, KRTAP13-3, KRTAP20-2, KRTAP20-3, KRTAP20-4, KRTAP20-1, KRTAP6-3, KRTAP6-1,
KRTAP22-2, KRTAP6-2, KRTAP22-1, LOC100286922, TRPV6, SPMIP4, TAS2R38, LINC00314, LOC100130331, FBXO36, SP140, PMS2CL, HEMK2, ATP5PF, GABPA, LINC00161, WDR64, SCARNA6, SAG, SCARNA5, SNORC, MOXD2P, SP100, CLDN8, KRTAP24-1,
LINC00307, KRTAP25-1, LINC00515, MIR155, C1GALT1, EFHD1, UGT1A1, GRID2IP, FAM220A, KDELR2, RAC1, INSIG1, CHRM3, MRPL39, MIR4759, ADAMTS5, CNPY1, SHH, KRTAP19-3, KRTAP19-1, KRTAP19-6, KRTAP19-7, KRTAP19-4, KRTAP19-2, KRTAP19-5,
PAXIP1-DT, HTR5A-AS1, PER3P1, PRSS58, RPA3, ZNF12, COBL, JAM2, NOBOX, TRIP12, DNAJB3P, ATG16L1, GIGYF2, KCNJ13, USP40, IKZF1, LOC93432, MIR570, MIR155HG, LINC00158, JAZF1, PAXIP1-AS2, PAXIP1, NPSR1, ESYT2,
EN2, LOC285889, RNF32, RNF32-DT, COPS8, HTR5A, MCTP2, MNX1-AS1, MNX1, LINC00244, LINC00689, SP110, TMEM106B, GRB10, DAGLB, MIR153-2, LOC100131257, DGKD, NGEF, ACKR3, CTAGE6, INTS1, PSMG3-AS1, TFAMP1, PSMG3,
TMEM184A, MAFK, DYNC2I1, CYTH3, ARHGEF5, UNCX, OR2T35, LMBR1, MIOS, AGR2, AGR3, ANKMY2, SOSTDC1, UBE3C, AHR, NOM1, TMEM196, POLR1F, MIR3146, VWDE, LRRC61, ZBED10P, RARRES2, ZNF775, REPIN1,
LOC728743, LINC00996, ZNF786, ZNF398, ZNF425, DNAH11, GIMAP8, GIMAP7, SSPOP, KRABD3, ZNF467, GIMAP4, GIMAP2, GIMAP1-GIMAP5, GIMAP5, GIMAP1, GIMAP6, GLCCI1, GBX2, KCNH2, ASIC3, ABCB8, TMEM176A, TMEM176B, TAS2R39,
ARL4A, FERD3L, TWIST1, TMUB1, MICALL2, PRKAG2-AS1, GBX1, ASB10, FABP5P3, LINC01003, PIP, ZFAND2A, MEOX2, CYP2W1, ACTN2, ZNF783, ZNF746, ZNF212, ZNF777, MIR339, CRYGN, MIR3907, WDR86-AS1, RHEB, WDR86,
MIR671, CHPF2, SMARCD3, ABCF2, ZNF282, APOD, ACTR3C, C7orf33, DNAJB6, INPP5D, DRC11, ASB18, FASTK, DIS3L2, UGT1A4, UGT1A5, UGT1A3, UGT1A9, UGT1A7, UGT1A6, UGT1A10, UGT1A8, AOC1, CDH11, STK17A,
SCIN, CREB5, PRPS1L1, XRCC2, PRSS56, ALPG, LOC155060, COX19, NUB1, RAB17, FOXL3-OT1, LOC442497, PRLH, LRRC72, FLJ44511, PDGFA, PDIA4, ZNF767P, GALNT11, LOC339622, AGAP3, TPK1, CFAP418-AS1, LINC01107, GPR146,
RBM44, COL6A3, KLF12, APP, OR2T5, PRKAR1B, DNAAF5, SLC4A2, RALYL, CDK5, LINC00226, NCAPG2, PAG1, AMPH, ASB1, ATG9B, GET4, SUN1, IFT54, TSPAN13, LOC643387, HES6, SCLY, ESPNL, PER2,
ADAP1, LOC151174, DNER, GRIK1-AS2, FLJ43879, TRPM8, CUL1, FAM20C, LOC100506585, PHF14, RBM33, COL28A1, SLCO3A1, SUGCT, ILKAP, KLHL30, CRPPA-AS1, MIR2467, NPSR1-AS1, TAS2R43, CNBD1, GPER1, BZW2, MIR548F4, OR2L13,
TWIST2, MIR4269, MIR4441, GALNTL5, KMT2C, CHN2, PDE1C, SNX13, ATP6V0E2, RNPEPL1, UBE2F, RAMP1, PP14571, MIR149, MGC16025, TIAM1, ZNF862, EZH2, CTAGE15, D21S2088E, ARHGEF35, SP140L, ATP6V0E2-AS1, MAB21L4, AGXT,
CAPN10, DUSP28, UBE2F-SCLY, DUX4L4, LOC150935, MIR4440, UMAD1, SFMBT1, FOXC1, LOC200772, VIPR2, LINC00317, GPR35, GPC1, MLPH, PEX3, ADAT2, FUCA2, HYMAI, SF3B5, LYRM4, GRIK1, LINC00308, EPHA1-AS1, TCAF1,
OR6B3, PRR21, OR6B2, COPS9, LOC285740, LTV1, STK25, MTERF4, ANO7

Gene list: G292CLONEA141B1
